Organism: Homo sapiens
Source: Enrichr library Virus-Host PPI P-HIPSTer 2020
Set type: human proteins that interact, or are predicted to interact, with a virus or viral protein
Resource: http://phipster.org/

Genes (73):
MIB1, YME1L1, ASB5, STAT1, A8MQB9, ANKRD52, ASB3, TRPA1, ANK3, ANKK1, ANKEF1, TK1, GABPB1, NOTCH3, ILK, RAD23B, ANKRD44, RIPK4, MDN1, ASB4, DNAH12, BCS1L, STAT3, PSMC1, ANK2,
PPP1R16B, BRCA1, ANKRD20A4P, POTEC, TERF2, NOTCH4, ANKRD20A1, ANKS4B, CDKN2A, PSMC4, MCM7, POTEH, PSMC2, ANK1, POTEM, ANKRD28, PPP1R12B, ESPN, TERF1, CFTR, NFKB1, ANKRD62, VCP, TAP2, EZR,
FIGNL1, SRC, SUMO2, UBC, TANC2, ANKRD50, ANKRD42, CLPB, PSMC6, NOTCH1, GRB2, UBD, TNKS2, OSBPL1A, POTEB2, ANKRD17, FN1, ANKRD19P, KIDINS220, POTEG, PSMD10, POTED, FANK1

Set: Human rhinovirus A7 2C
